Organism: Saccharomyces cerevisiae S288C
Source: Gene Ontology annotations
Aspect: biological process
Evidence codes: IMP mutant phenotype

Genes annotated directly (5):
- POL32 (DNA polymerase delta subunit POL32): involved in, IMP PMID:23271978
- RAD1 (ssDNA endodeoxyribonuclease RAD1): involved in, IMP PMID:23271978
- RAD10 (DNA repair protein RAD10): involved in, IMP PMID:23271978
- RAD52 (recombinase RAD52): involved in, IMP PMID:23271978
- RAD59 (Rad59p): involved in, IMP PMID:23271978

GO term: DNA amplification
The process in which the number of copies of a gene is increased in certain cells as extra copies of DNA are made in response to certain signals of cell development or of stress from the environment.
Identifier: GO:0006277
Parent terms: is a DNA biosynthetic process
